# Infection Of Bone

Organism: Homo sapiens
Source: Harmonizome dataset DisGeNET Gene-Disease Associations
Set type: disease
Association: gene-disease associations curated from genetic association studies
Measurement: genetic association by data aggregation from genome-wide association and other genetic association studies

Genes (11):
AMBP CCL2 CRP DEFB4A DEFB4B IL37 ITGB2 MAP2K1 SPINK1 TLR2 TNF

Link: https://www.disgenet.org/browser/0/1/0/C2242472
